# Mitochondrial disulfide relay system (MDRS)

Organism: Drosophila melanogaster
Source: FlyBase gene groups

Members (3):
- AIF (Apoptosis inducing factor)
- Alr (Augmenter of liver regeneration)
- CG7950 (uncharacterized protein)

Identifier: FBgg0002013
